Gene set: Aniridia
Species: Homo sapiens
Database: Enrichr library Rare Diseases AutoRIF ARCHS4 Predictions
Set type: genes associated with a disease
Resource: https://amp.pharm.mssm.edu/geneshot/

Genes (200):
ABL1, ACO1, ACTN1, ADAM9, AFF4, AJUBA, AKT1S1, ALDH4A1, AMOTL1, ANKRD52, ANO6, ANXA5, AP3D1, APLP2, APP, ARHGAP31, ARHGAP35, ARHGEF10L, ARHGEF11, ATP13A3, ATRN, BCAR1, CALR, CALU, CANX,
CCND1, CD151, CD276, CD63, CD81, CDC42BPB, CDC42EP1, CHPF, CHST3, CKAP4, CLIC4, CLTC, CNOT12, CRIM1, CTNNA1, CTNNB1, CTNND1, CTSL, CYFIP1, CYP27A1, DAB2, DAG1, DDB1, DOCK1, DST,
DVL3, DYNC1H1, EIF4G1, EPB41L2, ERF, EVC, EXT1, FKBP10, FKBP9, FLNB, FN1, FNDC3B, FRMD6, FSTL1, FUBP3, GAA, GALNT2, GANAB, GNA12, GNG12, GNS, GPC1, GPR107, HDLBP, HEG1,
HMGXB3, HUWE1, IGF2R, INCENP, IRS1, ITGAV, ITGB1, ITGB5, KIF13A, KIFC3, KIRREL1, LAMB1, LAMB2, LAMC1, LAMP1, LARP1, LHFPL2, LRP1, LRP5, LRRC59, LSS, MEGF8, MICALL1, MMP14, MPZL1,
MRC2, MYO1B, MYO1C, MYO1E, MYOF, NAGLU, NAV2, NCKAP1, NCOR2, NDST1, NECTIN2, NFE2L1, NIBAN2, NID1, NOMO1, NOMO2, NOP9, NOTCH2, NPC1, NPLOC4, NUCB1, OSBP, OSMR, P4HB, PARVA,
PLEKHM2, PLOD1, PLOD3, PLXNA1, PLXNB2, POR, PPARD, PTK7, PTMS, PTPN11, PTPN21, PTPRK, PTPRM, PVR, PXDC1, PXDN, RAB11FIP5, RAD23B, RAI14, RAPH1, RGL1, RPTOR, RRBP1, SAMD4A, SASH1,
SCARB2, SDC2, SEC61A1, SELENON, SEPTIN10, SERPINH1, SH3BP4, SH3PXD2A, SH3PXD2B, SHB, SLC12A4, SLC39A14, SLC39A7, SLC4A2, SNX33, SNX9, SPHK1, SPSB1, SPTBN1, SRC, STEAP3, SUPT6H, SURF4, SYDE1, TAOK2,
TBC1D16, TEAD1, TIMP2, TJP2, TMEM63B, TNS3, TPM4, TRAM2, TRIO, TRIP10, TRIP12, TSPAN4, TTYH3, UBE3C, UBR4, UGGT1, VAT1, VAV2, WDFY3, WWC2, YAP1, ZC3H7B, ZCCHC14, ZDHHC5, ZHX3
